LINC00703
Homo sapiens, Enrichr library lncHUB lncRNA Co-Expression

Set type: genes whose expression correlates most with the named gene across public RNA-seq samples
Resource: https://amp.pharm.mssm.edu/lnchub/

Genes (100):
- MAEA (macrophage erythroblast attacher, E3 ubiquitin ligase)
- IFNLR1 (interferon lambda receptor 1)
- HELT (helt bHLH transcription factor)
- VGLL4 (vestigial like family member 4)
- TEX55 (testis expressed 55)
- IGF2BP3 (insulin like growth factor 2 mRNA binding protein 3)
- HDAC9 (histone deacetylase 9)
- GPR156 (G protein-coupled receptor 156)
- DCAF1 (DDB1 and CUL4 associated factor 1)
- SWT1 (SWT1 RNA endoribonuclease homolog)
- ZBTB40 (zinc finger and BTB domain containing 40)
- PNRC2 (proline rich nuclear receptor coactivator 2)
- RPL11 (ribosomal protein L11)
- TP53TG3D (TP53 target 3D)
- FAM20B (FAM20B glycosaminoglycan xylosylkinase)
- COCH (cochlin)
- SLC16A6 (solute carrier family 16 member 6)
- G2E3 (G2/M-phase specific E3 ubiquitin protein ligase)
- ZPLD1 (zona pellucida like domain containing 1)
- HSF2 (heat shock transcription factor 2)
- GSG1 (germ cell associated 1)
- SPACA3 (sperm acrosome associated 3)
- TACC3 (transforming acidic coiled-coil containing protein 3)
- PRRC2A (proline rich coiled-coil 2A)
- KIF5B (kinesin family member 5B)
- DAZ2 (deleted in azoospermia 2)
- TRMT1L (tRNA methyltransferase 1L)
- FBH1 (F-box DNA helicase 1)
- KDM1A (lysine demethylase 1A)
- EXOC1L (exocyst complex component 1 like)
- ABCD1 (ATP binding cassette subfamily D member 1)
- HEY2 (hes related family bHLH transcription factor with YRPW motif 2)
- GMNC (geminin coiled-coil domain containing)
- CIB3 (calcium and integrin binding family member 3)
- BAG6 (BAG cochaperone 6)
- EPC1 (enhancer of polycomb 1)
- SMARCC1 (SWI/SNF related BAF chromatin remodeling complex subunit C1)
- LETM1 (leucine zipper and EF-hand containing transmembrane protein 1)
- TSEN15 (tRNA splicing endonuclease subunit 15)
- SPATS1 (spermatogenesis associated serine rich 1)
- HDAC2 (histone deacetylase 2)
- ZNF625-ZNF20 (ZNF625-ZNF20 readthrough (NMD candidate))
- ZNF440 (zinc finger protein 440)
- ADAM18 (ADAM metallopeptidase domain 18)
- DAZ4 (deleted in azoospermia 4)
- AGPS (alkylglycerone phosphate synthase)
- CHERP (calcium homeostasis endoplasmic reticulum protein)
- PKN1 (protein kinase N1)
- LIN28B (lin-28 RNA binding posttranscriptional regulator B)
- ASAP1 (ArfGAP with SH3 domain, ankyrin repeat and PH domain 1)
- DVL2 (dishevelled segment polarity protein 2)
- CDCA7L (cell division cycle associated 7 like)
- ZNF620 (zinc finger protein 620)
- DLX2 (distal-less homeobox 2)
- ZSWIM4 (zinc finger SWIM-type containing 4)
- ELOA (elongin A)
- SLC45A2 (solute carrier family 45 member 2)
- DNMT1 (DNA methyltransferase 1)
- APELA (apelin receptor early endogenous ligand)
- ABCF1 (ATP binding cassette subfamily F member 1)
- GPR150 (G protein-coupled receptor 150)
- BRD4 (bromodomain containing 4)
- ZNF679 (zinc finger protein 679)
- CTAG1A (cancer/testis antigen 1A)
- TPR (translocated promoter region, nuclear basket protein)
- LMNTD1 (lamin tail domain containing 1)
- LHX8 (LIM homeobox 8)
- KPNA2 (karyopherin subunit alpha 2)
- SCFD1 (sec1 family domain containing 1)
- CAPZB (capping actin protein of muscle Z-line subunit beta)
- CTBP1 (C-terminal binding protein 1)
- PRKCSH (PRKCSH beta subunit of glucosidase II)
- CLPTM1 (CLPTM1 regulator of GABA type A receptor forward trafficking)
- WDR3 (WD repeat domain 3)
- SMG7 (SMG7 nonsense mediated mRNA decay factor)
- SAMD1 (sterile alpha motif domain containing 1)
- CDH18 (cadherin 18)
- DAZ1 (deleted in azoospermia 1)
- PRKRA (protein activator of interferon induced protein kinase EIF2AK2)
- AKR1E2 (aldo-keto reductase family 1 member E2)
- KRTAP19-1 (keratin associated protein 19-1)
- CNOT10 (CCR4-NOT transcription complex subunit 10)
- NELFA (negative elongation factor complex member A)
- FGFRL1 (fibroblast growth factor receptor like 1)
- PTBP2 (polypyrimidine tract binding protein 2)
- TUBB (tubulin beta class I)
- HNRNPR (heterogeneous nuclear ribonucleoprotein R)
- NTN3 (netrin 3)
- SLBP (stem-loop histone mRNA binding protein)
- ZNF763 (zinc finger protein 763)
- GDI2 (GDP dissociation inhibitor 2)
- MICB (MHC class I polypeptide-related sequence B)
- E2F2 (E2F transcription factor 2)
- ASAP3 (ArfGAP with SH3 domain, ankyrin repeat and PH domain 3)
- ARPC5 (actin related protein 2/3 complex subunit 5)
- FARSA (phenylalanyl-tRNA synthetase subunit alpha)
- RBM17 (RNA binding motif protein 17)
- NSD2 (nuclear receptor binding SET domain protein 2)
- DHX9 (DExH-box helicase 9)
- RNF2 (ring finger protein 2)
